GO term: regulation of ossification
Species: Macaca mulatta
Database: Gene Ontology annotations
Description: Any process that modulates the frequency, rate or extent of ossification, the formation of bone or of a bony substance or the conversion of fibrous tissue or of cartilage into bone or a bony substance.
Identifier: GO:0030278
Synonyms: regulation of bone biosynthesis; regulation of bone formation
Parent terms: is a regulation of multicellular organismal process
Regulates: regulates ossification
Child terms with annotated genes: negative regulation of ossification (30); regulation of bone mineralization (51); positive regulation of ossification (35)
Aspect: biological process
Evidence codes: IEA electronic annotation

Genes annotated directly (3):
- ACVR1 (activin A receptor type 1): involved in, IEA
- CCDC134 (coiled-coil domain containing 134): involved in, IEA
- SIX2 (SIX homeobox 2): involved in, IEA

Further genes annotated to more specific terms (75):
- ACTN3 (actinin alpha 3)
- ACVR1B (activin A receptor type 1B)
- ACVR2A (activin A receptor type 2A)
- ACVR2B (activin A receptor type 2B)
- AHSG (alpha 2-HS glycoprotein)
- ALOX5 (arachidonate 5-lipoxygenase)
- ANKH (ANKH inorganic pyrophosphate transport regulator)
- ANO6 (anoctamin 6)
- ATP2B1 (ATPase plasma membrane Ca2+ transporting 1)
- ATRAID (all-trans retinoic acid induced differentiation factor)
- BCOR (BCL6 corepressor)
- BGLAP (bone gamma-carboxyglutamate protein)
- BMP2 (bone morphogenetic protein 2)
- BMP2K (BMP2 inducible kinase)
- BMP3 (bone morphogenetic protein 3)
- BMP4 (bone morphogenetic protein 4)
- BMP6 (bone morphogenetic protein 6)
- BMP7 (bone morphogenetic protein 7)
- BMPR1A (bone morphogenetic protein receptor type 1A)
- BMPR1B (bone morphogenetic protein receptor type 1B)
- BMPR2 (bone morphogenetic protein receptor type 2)
- CCN1 (cellular communication network factor 1)
- CCN3 (cellular communication network factor 3)
- CCR1 (C-C motif chemokine receptor 1)
- CHSY1 (chondroitin sulfate synthase 1)
- CYP27B1 (cytochrome P450 family 27 subfamily B member 1)
- DDR2 (discoidin domain receptor tyrosine kinase 2)
- DLK1 (delta like non-canonical Notch ligand 1)
- ECM1 (extracellular matrix protein 1)
- ENPP1 (ectonucleotide pyrophosphatase/phosphodiesterase 1)
- FBN2 (fibrillin 2)
- FGF23 (fibroblast growth factor 23)
- FZD9 (frizzled class receptor 9)
- GDF10 (growth differentiation factor 10)
- GPM6B (glycoprotein M6B)
- GREM1 (gremlin 1, DAN family BMP antagonist)
- HIF1A (hypoxia inducible factor 1 subunit alpha)
- ISG15 (ISG15 ubiquitin like modifier)
- KL (klotho)
- KREMEN1 (kringle containing transmembrane protein 1)
- KREMEN2 (kringle containing transmembrane protein 2)
- LRP4 (LDL receptor related protein 4)
- MDK (midkine)
- MEF2C (myocyte enhancer factor 2C)
- MGP (matrix Gla protein)
- NBR1 (NBR1 autophagy cargo receptor)
- NELL1 (neural EGFL like 1)
- NOTCH1 (notch receptor 1)
- OSR1 (odd-skipped related transcription factor 1)
- PKDCC (protein kinase domain containing, cytoplasmic)
- PTH (parathyroid hormone)
- PTK2B (protein tyrosine kinase 2 beta)
- PTN (pleiotrophin)
- PTPN11 (protein tyrosine phosphatase non-receptor type 11)
- RBPJ (recombination signal binding protein for immunoglobulin kappa J region)
- RFLNA (refilin A)
- RFLNB (refilin B)
- S1PR1 (sphingosine-1-phosphate receptor 1)
- SFRP1 (secreted frizzled related protein 1)
- SGMS2 (sphingomyelin synthase 2)
- SLC20A2 (solute carrier family 20 member 2)
- SLC8A1 (solute carrier family 8 member A1)
- SMAD2 (SMAD family member 2)
- SMAD3 (SMAD family member 3)
- SMAD6 (SMAD family member 6)
- SMAD7 (SMAD family member 7)
- SOX11 (SRY-box transcription factor 11)
- SOX9 (SRY-box transcription factor 9)
- SRGN (serglycin)
- TMEM119 (transmembrane protein 119)
- TMEM53 (transmembrane protein 53)
- TXLNG (taxilin gamma)
- WNT4 (Wnt family member 4)
- WNT5A (Wnt family member 5A)
- ZBTB16 (zinc finger and BTB domain containing 16)
